# GO0070668 positive regulation of mast cell proliferation

Organism: Mus musculus
Source: miEAA, miRWalk GO mature

microRNAs (5):
mmu-miR-34b-5p, mmu-miR-26a-5p, mmu-miR-466h-5p, mmu-miR-324-3p, mmu-miR-24-3p
